Organism: Homo sapiens
Source: DSigDB
Evidence: ChEMBL activity

Targets (2):
- CYP2C19 (cytochrome P450 family 2 subfamily C member 19): AC50 10000.0 nM; Potency 10000.0 nM
- CYP2D6 (cytochrome P450 family 2 subfamily D member 6 (gene/pseudogene)): AC50 6.31 nM; Potency 6.3 nM

Compound: UNII-BGU9MZ2G30
